# SM1L.pap

Organism: Caenorhabditis elegans
Source: Alliance of Genome Resources curated wild-type expression

Diagonal tail muscle cell of pedigree SM1L.pap.

Genes expressed here (1):
- dig-1 (Mesocentin): (Nematoda Life Stage, in situ reporter) PMID:16887823

Identifier: WBbt:0007294
Parent terms: is a post-embryonic cell; is a diagonal muscle left
